Transcription factor: RFX5 (regulatory factor X5)
Species: Homo sapiens
Database: ChEA3 tissue library, innate immunity
Content: genes co-expressed with the factor in samples of this tissue

Co-expressed genes (300):
CASP8, ATF7, GDF5-AS1, IRAG2, SYCP1, BPIFB1, TBCC, ACAP1, NAA80, TRIM69, RPL23AP65, ARL17B, SMYD4, CLUHP3, RP11-835E18.4, ACAD11, TRNT1, CD27, RP11-383G6.4, LYPD8, GPR63, LINC03042, SMIM22, STMN1P1, GDPD1,
AC130709.1, RP4-631H13.6, FNDC9, RP3-465N24.5, PTTG1P1, PMCHL1, RP11-100G15.12, OLFML1, RP11-117N2.2, SCB-64M4.1, AC013399.3, OR7A19P, HNRNPCP7, FCF1P1, RP11-144C15.1, RP11-343C2.7, RP11-462B18.1, CHST4, CTB-159G17.4, RP11-277I20.2, TAF1L, RP11-91P24.3, RP11-325L12.5, BNIP3P8, KATNBL1P3,
RP11-301G19.2, RP11-373N22.4, AC011431.1, ETF1P2, PRSS29P, ALB, RP11-288C17.1, RP11-277I20.3, AC016549.1, AK4P2, RP4-809F18.1, SSX2, RPS12P20, RP11-823P9.3, ZNF560, AC233755.1, DDX18P1, PHB1P3, ZNF439, ABCA10, SRSF9P1, RP4-682C21.2, NPM1P11, SIMC1, CYP4A22,
ZC3H12B, RAD17P2, RP1-308E4.1, HMGN1P35, OR7E59P, COBLL1, ZNF239, ABCA11P, RP11-257K9.8, ZNF90P3, INPP5D, SNAP23, NOXRED1, ENTPD1, RPS15AP1, UVRAG, HHIP, RPL12P44, IKZF3, MYLK4, SAMD15, EEF1DP4, CTD-2301A4.3, RP11-74C1.2, SEMA4F,
ALOX12P1, THAP6, CALM2P2, ANKAR, AFP, AC079199.2, CA6, ZNF672, PIGC, RBM48, PCDHGB8P, DOCK8-AS1, STPG4, PABPC1P11, ARMC10P1, ZBP1, FAM78B, CABP1, LMBR1L, PCDHGA3, RP11-760D2.13, SERBP1P3, SLC25A20, CSTL1, OPN1SW,
C1QTNF9, SDHAF3, ZNF280C, RABIF, APOC4, FLG2, TEX13C, ASB16, AOPEP, MTND4LP30, RAB40A, IKZF1, CSRP3, WNT16, SETDB1, RP1-228H13.1, IRAK4, PHB1P9, NIFKP4, BMP3, SPATA21, KLF17, CTB-50L17.14, XXBAC-BPG181B23.6, KRIT1,
ZBED6, CTC1, ZNF619, SLC25A35, CCDC196, SUN3, RTN4IP1, AC007040.11, RP11-451F14.1, TSGA13, ZNF699, UGT8, CHCHD3P3, CNTRL, ABCC4, CCL28, TM4SF20, INKA1, ACADL, RP11-17M15.2, RNASE10, HMGN4, RP11-308D16.2, SLC67A2, ACTR3C,
ANKRD23, PLEKHB1, RP11-29O13.1, CYP4B1, RP11-69L16.5, AC068044.1, UGT2A1, PRLHR, SP140, RP11-208P4.1, STX17, ACTG1P20, PRIM1, ADGRG5, ZFP42, ANKRD44, GOLGA6L1, SAXO6, BRD3, SEPTIN6, INPP5B, PATE4, AC007326.1, POFUT3, IGHJ5,
ZNF525, MLIP, CFHR1, CTD-2568A17.1, RPSAP74, DMKN, DNAI7, IMMP1L, RPS4XP2, SSX2B, GLE1, MDM4, CARINH, RP11-244H3.4, POLA2, GPR26, SHLD2P3, CIITA, CTD-2299E8.1, MS4A1, UPK1B, SLC22A5, NVL, USP28, P2RY10,
RDH16, ZNF492, GCFC2, PTGES3L, ITPR3, ZBTB3, ZNF141, HLA-DPA1, TIPIN, ARL17A, LRWD1, DPF2, ZNF655, LCA5L, CLEC17A, RINL, AC005086.3, AC008072.1, MIDEAS, PYHIN1, RIC1, G2E3, DPY19L1P1, INTS14, ZC3H12D,
PKD2L2, LRP2BP, MOB1A, RP1-223H12.5, RP11-453N18.1, RESF1, OR8S1, ZKSCAN7, DEPDC5, CPSF3, PABIR3, WDR55, ANKRD36BP1, BTN2A2, SIDT1, FGD2, RPAP3, SPDYE1, GSTM2, SEC22A, TBX4, UFL1, CYTIP, RP11-274B21.1, CTD-3035D6.1,
TMEM43, SEC14L6, FAM30C, ABCF2, HMGB1P8, ZNF559, HSD17B7P2, FAM9B, ENDOD1, SLC37A1, FCRL3, SNX20, ZNF321P, CDC42SE2, BCAS1, CBX3P2, ACSM2B, SLC22A10, ZNF266, CCDC62, RUBCN, ELMO1, ARHGAP25, MALL, NUP133
